VM-CUB-1
Homo sapiens, Enrichr library DepMap WG CRISPR Screens Broad CellLines 2019

Set type: genes whose CRISPR knockout reduces the fitness of a cancer cell line
Resource: https://depmap.org/

Genes (259):
LCE1E COG6 HAAO LARP4 GRK2 AP1G2 NDUFB7 TUFM SSB KRTAP10-8 SUGP2 TAF6L FIS1 FOSL1 CEP97 LAMTOR1 MRPL48 PTCD1 SLC22A9 GATC FDX2 RRAGC PIGH RPL13A SREBF1
H2BC21 DERL2 KMT2D SPTSSA TSC22D2 CASC3 DET1 KRTAP5-3 DOLPP1 PIK3CA ACTR5 CIRSR GPI CCDC78 LTBP3 GTF3C3 MRPL44 COP1 GATAD2A PITRM1 UTP6 GOLGA8N NDUFB3 NXT1 DDX39B
CABP4 INTS12 UBE2S ANKRA2 CAPRIN1 EHBP1L1 RSPH10B2 FOXL2 BRMS1 CCNC TSLIG1 NDUFA9 DDX19B MRPL47 ANKS6 STAG1 ATP6V0E1 TRAF2 TNPO1 DIPK1A KRT7 MRPL37 ABT1 VPS37C KRTAP21-1
RBM4 WDR59 TMEM165 EFR3A DCPS NPM3 ASNS ELOF1 ARHGEF7 H3-5 NSUN4 HS6ST1 CEPT1 ARID2 MRPS30 MEX3A UBE2C WHAMM SYT12 MTRNR2L1 TRIM37 RAB10 SP5 ZC3H11A NPIPA5
RANBP3 LTB4R2 TRNP1 MRPL51 CARM1 EPC2 RELA AGBL4 RHEB OR7G2 INO80B MRPL22 C12orf56 MRPL46 TYW1B AAAS KDSR PPP1R35 C19orf25 RASGRP2 PDE12 SIPA1 FASN TM7SF2 KAT7
AKIRIN1 RPP25L KNTC1 NAA30 DPH5 OR4N2 KLF5 ZNF506 CLPS ATP5PB TPM4 ANKRD11 WWTR1 TAF11 B4GALT3 TP63 GOLGA6L6 GPATCH1 BORCS5 TRMT1 CTU1 DDI2 CYB5B CFAP410 HOMER3
QRICH1 TMEM64 OST4 MAPKAP1 NAGLU TIPARP MAST3 TOMM70 TMED5 UCHL5 FAM219A LSM10 TRMT10C VPS54 SUN5 ARMC5 BRD1 TMEM82 MRPS2 NDUFB9 TEAD3 KCNK4 DPH2 KRT17 XPOT
GPR61 PCNX3 DHX35 SCGB1D1 SUDS3 TRMT61A MAP3K11 TRIM49B DHX29 ALG6 UXS1 XRCC1 NPIPB6 CHTF18 CEP152 TAF4 MRPL23 TEPSIN CYB5R4 MRPL30 H2BC18 TRIR ITGB1 NDUFS8 RHOA
TEKT2 NPIPB5 MEN1 SCYL1 NISCH P2RY6 SLC4A5 ACACA ALG8 NIPAL2 ADAT3 ATP5PF CMIP CAND1 CDC50A FOXN4 CTBP2 ZNHIT1 PPME1 WDR83OS SCNM1 SGCE BRD2 KLF7 MINDY2
PFDN4 OGFOD1 CCP110 ILK SYT5 POLG EAPP LIMS1 GSTM4 CEP135 BTF3 TYMS HNRNPUL2 RRAGA CAB39 ACSL3 ACOT12 KCNN1 IGSF3 RNASEH2A PPP1R14B CPAP PGPEP1 WDR83 PABIR1
RPUSD4 CCDC144NL NGLY1 KPNA6 ASF1B MRPS18C CS KIF2C SLC2A1
